SEMA3C (Homo sapiens): relations recorded in MSigDB transcription factor motif sets

SEMA3C has its expression controlled by FOXA1; GFI1; LHX3; NF1; PAX4; ZHX2.